# beta-glucosidase activity

Organism: Bos taurus
Source: Gene Ontology annotations
Aspect: molecular function
Evidence codes: IBA biological aspect of ancestor; IEA electronic annotation

Catalysis of the hydrolysis of terminal, non-reducing beta-D-glucose residues with release of beta-D-glucose.

Genes annotated directly (5):
- GBA1 (glucosylceramidase beta 1): enables, IEA
- LCTL (lactase like): enables, IEA
- GBA2 (glucosylceramidase beta 2): enables, IBA; IEA
- GBA3 (glucosylceramidase beta 3): enables, IEA; IBA
- LCT (lactase): enables, IBA; IEA

Identifier: GO:0008422
Synonyms: beta-D-glucosidase activity; beta-glucoside glucohydrolase activity
Parent terms: is a glucosidase activity
Child terms with annotated genes: steryl-beta-glucosidase activity (2)
